Organism: Gallus gallus
Source: miEAA, miRBase Seed family mature

microRNAs (1):
gga-miR-7465-3p

microRNA set: GAGUGUC
